microRNA set: Retinol metabolism
Species: Mus musculus
Database: miEAA, KEGG mature

microRNAs (48):
mmu-miR-3970 mmu-miR-1912-3p mmu-miR-3473c mmu-miR-1190 mmu-miR-188-3p mmu-miR-883a-5p mmu-miR-26a-5p mmu-miR-3076-3p mmu-miR-362-3p mmu-miR-1195 mmu-miR-804 mmu-miR-376c-3p mmu-miR-429-3p mmu-miR-343 mmu-miR-301b-3p mmu-miR-1958 mmu-miR-1930-5p mmu-miR-320-3p mmu-miR-211-5p mmu-miR-3063-3p mmu-miR-466l-3p mmu-miR-686 mmu-miR-344d-3p mmu-let-7b-5p mmu-miR-200c-3p
mmu-miR-410-3p mmu-miR-5113 mmu-miR-467f mmu-miR-669f-3p mmu-miR-329-3p mmu-miR-345-5p mmu-miR-122-5p mmu-miR-3057-3p mmu-miR-204-5p mmu-miR-712-5p mmu-miR-344e-3p mmu-miR-500-3p mmu-miR-15a-5p mmu-miR-1894-5p mmu-miR-3060-3p mmu-miR-501-3p mmu-miR-466f-3p mmu-miR-200b-3p mmu-miR-136-5p mmu-miR-466i-3p mmu-miR-763 mmu-miR-3089-5p mmu-miR-201-5p
